Organism: Homo sapiens
Source: Enrichr library Jensen COMPARTMENTS
Set type: proteins located in a subcellular compartment
Resource: http://compartments.jensenlab.org/

Genes (63):
- PIAS4 (protein inhibitor of activated STAT 4)
- RNF111 (ring finger protein 111)
- FANCD2 (FA complementation group D2)
- SUMO2 (small ubiquitin like modifier 2)
- SP100 (SP100 nuclear body protein)
- PTPA (protein phosphatase 2 phosphatase activator)
- RAD18 (RAD18 E3 ubiquitin protein ligase)
- DAXX (death domain associated protein)
- CLIP1 (CAP-Gly domain containing linker protein 1)
- ISG15 (ISG15 ubiquitin like modifier)
- RAD21 (RAD21 cohesin complex component)
- SENP3 (SUMO specific peptidase 3)
- RAD52 (RAD52 DNA repair protein)
- PIAS2 (protein inhibitor of activated STAT 2)
- STAT4 (signal transducer and activator of transcription 4)
- PAFAH1B1 (platelet activating factor acetylhydrolase 1b regulatory subunit 1)
- SUMO1 (small ubiquitin like modifier 1)
- ARK2C (arkadia (RNF111) C-terminal like ring finger ubiquitin ligase 2C)
- NFATC2IP (nuclear factor of activated T cells 2 interacting protein)
- DDB2 (damage specific DNA binding protein 2)
- SUMO3 (small ubiquitin like modifier 3)
- ERCC4 (ERCC excision repair 4, endonuclease catalytic subunit)
- CENPI (centromere protein I)
- SETDB1 (SET domain bifurcated histone lysine methyltransferase 1)
- TDP1 (tyrosyl-DNA phosphodiesterase 1)
- SENP6 (SUMO specific peptidase 6)
- HSPB1 (heat shock protein family B (small) member 1)
- SENP1 (SUMO specific peptidase 1)
- UBE2D2 (ubiquitin conjugating enzyme E2 D2)
- SENP7 (SUMO specific peptidase 7)
- PIAS1 (protein inhibitor of activated STAT 1)
- ERCC5 (ERCC excision repair 5, endonuclease)
- PDS5A (PDS5 cohesin associated factor A)
- NSMCE2 (NSE2 SUMO ligase component of SMC5/6 complex)
- CBX4 (chromobox 4)
- UFD1 (ubiquitin recognition factor in ER associated degradation 1)
- CENPH (centromere protein H)
- USP11 (ubiquitin specific peptidase 11)
- MUS81 (MUS81 structure-specific endonuclease subunit)
- HSPB3 (heat shock protein family B (small) member 3)
- KRT1 (keratin 1)
- H3BMM0
- PML (PML nuclear body scaffold)
- UBE2W (ubiquitin conjugating enzyme E2 W)
- ASZ1 (ankyrin repeat, SAM and basic leucine zipper domain containing 1)
- UBE2N (ubiquitin conjugating enzyme E2 N)
- REV3L (REV3 like, DNA directed polymerase zeta catalytic subunit)
- ARK2N (arkadia (RNF111) N-terminal like PKA signaling regulator 2N)
- UBE2I (ubiquitin conjugating enzyme E2 I)
- SLC17A5 (solute carrier family 17 member 5)
- SMC5 (structural maintenance of chromosomes 5)
- RAD51 (RAD51 recombinase)
- KDM5C (lysine demethylase 5C)
- SPRTN (SprT-like N-terminal domain)
- ERCC1 (ERCC excision repair 1, endonuclease non-catalytic subunit)
- CFTR (CF transmembrane conductance regulator)
- UBE2V1 (ubiquitin conjugating enzyme E2 V1)
- AXIN1 (axin 1)
- SKIL (SKI like proto-oncogene)
- KDM5B (lysine demethylase 5B)
- FANCI (FA complementation group I)
- HSPB2-C11orf52 (HSPB2-C11orf52 readthrough (NMD candidate))
- RNF4 (ring finger protein 4)

Set: SUMO-targeted ubiquitin ligase complex
